# MXI1 (part 1 of 4)

Organism: Homo sapiens
Source: Harmonizome dataset ENCODE Transcription Factor Targets
Set type: transcription factor
Association: target gene-transcription factor associations by binding of transcription factor near transcription start site of gene
Measurement: transcription factor DNA-binding by ChIP-seq

MAX interactor 1, dimerization protein. Expression of the c-myc gene, which produces an oncogenic transcription factor, is tightly regulated in normal cells but is frequently deregulated in human cancers. The protein encoded by this gene is a transcriptional repressor thought to negatively regulate MYC function, and is therefore a potential tumor suppressor. This protein inhibits the transcriptional activity of MYC by competing for MAX, another basic helix-loop-helix protein that binds to MYC and is required for its function. Defects in this gene are frequently found in patients with prostate tumors. Three alternatively spliced transcripts encoding different isoforms have been described. Additional alternatively spliced transcripts may exist but the products of these transcripts have not been verified experimentally. [provided by RefSeq, Jul 2008] (NCBI Entrez Gene Database, 4601)

Genes (10912):
FOSL1, BOD1, CEP55, FLNA, GKAP1, NAPA, IGLON5, GALNT4, LY75, PFKFB2, CUEDC1, JKAMP, PHOSPHO2, HPS4, ETAA1, ARSA, ANKRD13C, CORO2A, KRTAP6-3, MIR99B, ITGB3, LIMK1, PDGFD, DUS4L, DHFR2,
DALRD3, LYZ, POLK, NCOA5, ITFG2, MIR497HG, ABCC2, DUSP16, AGPAT3, KIFAP3, PPARG, KCNJ6, KIF1A, MMP25, LTBP1, JRKL, DHX36, MATCAP1, ELMOD3, PPP6R1, CDH24, NDE1, BOP1, PREPL, AMMECR1L,
LOC284080, P4HB, GID4, FASTKD1, CACUL1, OR1E2, DOK4, ICE2, ARRDC3, LCNL1, COX16, LOC100272217, KRT7, CAPZA1, CHP2, DCUN1D4, C2orf42, HMGCS2, CXADR, CCNH, GFI1B, KAT5, DEPDC1, CD55, AGAP1,
MAP4, MIR212, PPOX, METAP1D, MATK, AP1G1, CTNNBIP1, MAPKAPK3, IFT38, KCNK17, AFAP1L1, MAPK7, ASAH1, ONECUT2, GPR3, DISP1, GPX8, ITGA2, IL10RA, CD59, LINC00485, BIRC2, LINC00319, NMRAL1, SMIM45,
LYRM2, OMA1, FSTL1, MAOB, CTDSPL2, C12orf42, HOXA11, OR1E1, LARGE2, INTS8, ABCD3, CPZ, CELSR3, DOCK2, DDX6, MATR3, PPP1CA, CDH15, NWD2, MKNK1, BLVRA, GJB3, MIB1, DTX1, LZTR1,
HOTAIRM1, ASPHD2, ARMC12, EXOSC9, UTP4, KCNMB2, CEP85, GPR132, FIGNL1, CCDC12, INPP5E, PEX10, H1-8, GPT2, EDEM1, ECM1, MIR4322, CYFIP2, ATAD2B, GTF2A1L, LOXL4, CEP19, CETN4P, CIMIP5, MIA3,
LOC648987, CD300LF, ANKAR, MAFB, FOCAD, MAP4K1, OLIG1, FAM78B, DCAF6, MIR3191, CHIC1, BSCL2, MOV10, ELAVL4, AHSA2P, DTX4, HDAC5, CHST11, TRMO, CHD6, NELFB, JAKMIP2, FHIP2A, NR2C2, CCL3,
NDUFAF8, NPHP4, ARHGAP29, MED24, MORF4L2, DLEU1, PRC1, AIMP1, CSNK1G3, ADCY2, LYST, ABCA7, HOXD8, LOC643923, PALS1, MYH14, NPRL2, MTBP, CDH23, ANKRD2, C1QTNF9B, AMBP, FBRSL1, IL21R, ITGB1,
OSBPL5, OGFOD3, NRIP1, BAIAP2L2, ASB2, PNRC1, OGFOD1, FADS2, MIR126, ASB1, HOXD11, MDFI, MRGPRX4, AMIGO3, EIF2D, MIR148A, PAICS, MBOAT2, CSGALNACT2, PIK3R3, ENGASE, CRISPLD2, PRKAG3, MGST3, CNNM3,
LRRC47, DRC4, FBXO34, GLTP, FSCN1, CRLS1, MIR4666A, APOC1P1, CMIP, DMRT2, DEPDC7, F11R, GSC2, PVALEF, CS, KDM7A, INPPL1, ANXA7, OR9G9, MRPL45P2, PATJ, B2M, ELN, FAM193A, PPP1R8,
C1orf198, GADD45A, ACTR5, C1orf122, MIR23AHG, PLCXD1, ATP6V0A1, MRPL58, ANLN, MIR181C, MFNG, HHIP, BMP2, PDXDC2P-NPIPB14P, HOXD12, ARHGAP21, CD74, ASB16-AS1, KCNE1, HHAT, CYB5R1, CHCHD3, KLF9, BBS12, PHAF1,
CDK16, FBXO28, IER5, BFAR, ISG20, KCNJ2, ECHDC1, ZBED8L, CNTROB, ARL10, CEP43, CPNE2, FAM135A, LTBP3, LCA5, DPM1, MOSMO, LOC100132352, HAUS2, MCMDC2, LIMS2, NAV1, PDZD4, ADCY10, MPZL2,
ELK4, MYCL, DPCD, MIR4279, PARP3, SHTN1, EBF3, DHX34, GOLGA5, HLA-L, IFIT2, FAAP20, NPR1, GDF11, CCDC120, CCDC102B, EI24, MFAP5, PCDH17, CASP6, EEF2K, FNBP1, MBOAT1, C2orf76, GXYLT2,
MICB, KCTD10, LRRC38, LATS1, BLCAP, DIP2C, DNAJC25, MPP1, IQCK, ISCA2, MIR3613, MIR3620, LHFPL5, PPIL6, ANKRD40, EXT1, PDCD1LG2, SHLD2, NR1I3, P2RY10, NPDC1, MAPK6, KDM4A, FOXB1, MAP6D1,
PLCH2, DUSP11, CPSF4L, C3orf52, POFUT4, ME1, C2orf68, MPPE1, GCSH, CELF1, PFDN5, FEZ2, DCLRE1A, BTBD16, CXorf58, PCNX3, PIERCE2, LRRC57, PDK3, KLHDC3, MTX2, PLIN2, HERC2P2, GASK1A, NBAS,
CYP2W1, ARHGEF17, IGF2BP1, FAM86C2P, MAK16, MIR770, NAALAD2, DHRS2, HECW1, DUSP15, BEND4, CAPS2, MIR194-2, MIR942, EBF4, ALKBH6, ERMAP, ACER3, KANK1, CRK, PLPPR5, H3C1, MIS18A, UTP25, BMAL2,
PRKCQ, CCDC9, HDDC3, EPC1, MIR3154, OXLD1, BEX3, PRKCZ, MAGED2, GTF2H3, MLH3, ANKRD19P, CA8, FHIP1B, KLHL35, CASKIN2, MSL1, GARNL3, PPM1G, BAG2, HHLA1, NTN3, WASHC4, ATF4, KDM4D,
MORN1, FOXN3, NUDT3, DUSP5, CDC16, NIT1, PLEKHM2, ACTB, PIP4K2C, METTL4, CCNY, AAMDC, BCAN, PIK3R4, IRGQ, DLX3, LCMT1, NPTX2, C20orf204, LRRC20, B3GAT3, GPR153, NRIP2, NEURL1B, IRX1,
MTARC1, FAM149A, AIF1, IFIT1, CENPA, MIRLET7D, LEAP2, HEPN1, C5orf15, PHF12, CFAP95, POU2AF1, NFKB2, NHSL1, LRIG2, MRPS26, PLEKHG6, NUPR2, GRXCR1, PDZRN4, HLA-H, LOC401052, PITPNB, IQGAP1, EPHB1,
CEP164, C1RL, DDX12P, CNN1, FZD3, LOC100507577, DOC2GP, EED, COPS9, JCAD, DDB1, BRSK2, MICAL2, LSAMP, COPS7A, NDOR1, COX6C, GPX2, ABHD14A, DEPP1, DRC8, DHX40, FAM117A, POLR3C, LOC400940,
GDAP1L1, AATF, LOC441601, KRT8, MMGT1, KIDINS220, MIXL1, CEP78, ADGRE1, CASP3, TEDC2, HOXA10, TMEM250, PCDHB3, LOC283332, ACSL5, DHH, MRPL33, IDH2, HMOX1, MSX1, CDADC1, ARRDC4, NT5C3B, HACL2,
EIF3E, FHOD3, IFI27L1, APLF, EHD3, IFI44, PPP3CA, NEURL4, ANKRD20A4P, CD24, AEN, LMOD1, MYO10, MED18, CDHR2, C21orf58, HBG1, MTA3, ARL1, OTOP2, BZW2, LOC100131564, C16orf46, IFI30, PPP4R2,
PITHD1, FRA10AC1, GFPT2, MIR3618, PIN4, EDNRA, GTF2H4, HNF1A-AS1, CDH8, ALOX15, CABP1, FSIP1, PFDN1, HMBS, MRPL23-AS1, GNG2, MIR718, CD70, ANO9, DDX10, MAPKAPK5, ATAD5, FGF22, C1orf210, EPB41L4A,
LZTS2, IMPDH2, KHSRP, NKX2-2, CFAP74, PDLIM7, ARL5C, AQP3, PCDH18, FAM171A2, GRIN2A, CNTN1, IRF2, FBXO33, GPR176, KLHL10, HSD17B3, ASCL4, CAPN5, PRKAG2, AIM2, MIR3960, LIG4, MBD1, PKD2L2,
ACVR2B, MGARP, MAPK12, PPP2R3B, MCF2L, ATP8A2, METTL8, EIF6, FXYD2, HESX1, ILK, GINS3, HID1, NUDT22, MRPL23, GADD45G, NDUFA8, PDHB, MEPCE, MCRIP1, PIR, MRPL46, GPR27, INSYN2B, INKA1,
FXYD7, PIGQ, MIR629, IFTAP, DBNL, TRAPPC14, LRTM2, KLHL28, MIR567, DIAPH1, PGR, CBLB, LRRC73, KIFC3, DIS3, ANKRD20A3P, IGFBP2, ACACA, TAMALIN, KIRREL1, NFYC, MEIS1, EEF1AKMT2, MIR4651, ELOVL1,
DNAJC10, GCN1, ATF6, ANKRD55, CNIH4, CTBS, FAM167A, CCT6A2P, NMRK2, EPS8L2, HBM, BCHE, OSR2, ZBED11, MBTPS1, LOC81691, GCGR, PEAR1, MIR1253, FRK, ATP11B, CNTNAP1, NKRF, LRMDA, GCDH,
ERICH5, CXXC1, IHH, BTNL10P, HMBOX1, CBLN1, ABCC13, PRKAA1, ATP5MC2, EMP1, FAM43B, MIB2, B3GALT6, LOC730102, LOC100130950, KLHL38, PDPK1, AMN1, LOC400927, CEP83, LAMC3, EIF2AK3, LGALS8-AS1, SLC66A3, MT2A,
PCDHGA12, FAT1, CLMB, GNA12, DCAF10, CDPF1, HACD2, C14orf93, NOMO2, OSM, MIR3654, PHKA1, KCNS2, CYP20A1, ENPP4, EIF2S1, LOC374443, GLS, PP12613, CTSB, DNAJB1, GASK1B, GAB3, FANCG, MIR4520-2,
ISL1, CCN2, MED11, MCTS1, MIR375, FMO4, ATP7B, DNA2, BARHL1, PGGT1B, CACNB1, NECAP1, TMT1A, POM121C, ARAF, IRF3, LY6E-DT, HENMT1, APOC1, EIF4EBP2, MIR636, MZT2A, ADAM9, MVB12A, DSCR9,
BBS4, PPIH, PCK1, GPN1, NRG4, DRC1, MCCC1, CDKAL1, CALB2, GGT7, MIR647, LRRC49, LAPTM5, LCN2, ANKRD65, LRRTM4, FAM177A1, AGBL5, HEBP2, LOC729739, GPHA2, ARSI, HNRNPLL, EEPD1, LMNTD2,
ERCC1, MST1P2, IGHMBP2, DENND4A, NVL, HCG25, DCLK2, MED25, GLRX, CARD6, DZIP1L, CSNK1G1, AARD, MIR3661, CLDN1, PNLIP, CERS6, PPARD, NT5C, NARS2, EPHA1, CAB39L, MAP10, LOC643770, MIR4792,
LOC100506713, NOTUM, EPOP, ATP5PF, BMI1, LGALS1, LOC100506474, MIR3189, PARP10, NIPSNAP1, LINC00229, FSTL4, NUDT17, H3-3B, CEP250, EPHA3, BAG6, ANKRD36BP2, CRELD2, FAM228B, HSP90AA1, MB, LOC100130451, INVS, LARGE1,
ICA1L, ANKRD24, ARHGAP30, PANX1, CHD2, FABP6, LONRF1, CFAP61, JAM2, CAPZA2, GNPDA1, PREX1, PIP5K1C, FNDC11, MIR4690, C12orf60, MIR4530, MGLL, DNAI1, CDK6, LOC729911, ANKH, ARL11, DIS3L, FAM47E-STBD1,
LOC100126784, EPHA6, DHTKD1, MTF2, ATP5ME, BMP8A, ERLEC1, EMC2, OXTR, GRID2, CEMP1, PPP1R1B, MEF2D, NFE2L2, GSDMB, GARRE1, MAP1S, CLCN6, CMBL, MBD5, FOSL2, GLMP, POLR1D, H2BC17, CDC42BPG,
KCNC1, FOXD3, HEXA-AS1, KPNA1, BEST1, C2orf66, ANAPC4, C8orf74, FAM117B, CYB5R5, GLUD1, GYPE, PLRG1, MLLT1, LIPH, DTYMK, DNAAF6, PKNOX1, FOXH1, FLJ44511, FXR2, AZI2, ADGRB2, DPAGT1, CNOT6L,
F2, ISCA1, LINC00466, ITPR1, PIGK, KDM4B, PECR, APOB, CCDC63, HSF4, ALOX5, NAA10, PRDM14, PLEKHM1, DMGDH, KCNK13, SNU13, GPALPP1, FLNC, KLC1, CWC15, MIR3667HG, PCDHGB3, CNKSR1, POMP,
TMEM132E-DT, DPY19L1, BTRC, HDAC2, CCNL1, EREG, PLXND1, ASH1L, NAT9, PRMT9, PRXL2C, LEPR, LOC100287015, CRBN, LYPLAL1, GPR139, DCK, KIF18A, PFAS, ADGRB3, LOC100507346, ARK2N, SMIM29, MEGF11, OCA2,
NXNL2, CHMP2A, LOC100505658, BABAM2, ANKRD33B, EEF1E1, ATP6V1E1, BAHD1, PFKP, GPR101, CCNI2, ITGA11, MALT1, CDX4, EMC8, PPIL3, CERS1, CD302, CFAP91, CLUHP3, MORC3, CMKLR1, PCDHAC1, RIPOR2, HAVCR1,
DLEU7, MTFR1, FBXL21P, PANK1, PPIE, FMNL2, OCEL1, ITGA9, CYB5D2, NSUN5P2, GLRX5, ATP6V1H, PNPLA2, NHLRC3, CBX7, MIR222, A2ML1, KIF5B, DIMT1, GPR85, DPP8, BMAL1, DUSP4, IKBKB, TENT4B,
F5, LOC100130880, MRPS9, KRT10, MIR3679, GLIPR1L2, KLHL15, LOC283731, EIF1B, HOXA1, NME9, CCDC121, CNNM2, GRAMD1A, MIS12, ARHGAP1, PER3, NEUROD4, MIR7-3, MED21, PDGFB, POU2F3, MEIS3, CEP89, PELO,
NTNG1, DNAAF3, KLHDC7B, MAGI2-AS3, CLDN11, PIMREG, MED8, EIF2S2, EIF2B5, ARL2, ID3, APOA5, HSPH1, CIMIP6, FLACC1, TESMIN, EHBP1L1, FAM86C1P, C1orf87, KNG1, ARSG, CCDC62, MARCKSL1, NETO2, CYRIB,
PPDPF, GIPR, HAPLN3, NEK6, MED27, H1-1, PAN2, MRPL16, GPAM, MIR21, MTMR3, CLEC17A, HDIP1, ALAS1, CDKN1B, NAPSA, LPAR5, ATCAY, CHRNA6, MYBPC2, PCOLCE, NUPR1, CLCN3, CRYBA2, LINC01549,
GGCX, NEDD9, COPRS, PPCDC, DNAJC9, PAXBP1-AS1, FOXJ1, DAAM2, CDH12, CNN2, AP2M1, KCNC4, CERT1, CCDC152, KLHL23, GPR156, LOC100505478, NOTCH2, DNAAF9, DFFB, REX1BD, MIR3140, AIRN, PEX11B, CHRNA5,
LSM7, GCNA, FKBP10, PAK6-AS1, ATP9B, CCNF, ILF2, PPP1R16A, CARINH, NFX1, KLHDC7A, INO80B-WBP1, OAZ1, NOL9, ADGRG6, HABP4, LIN9, DTNA, OAS2, OLFML3, KLHL8, FBL, AKIRIN1, GOLGA2, MED12,
NR5A2, KLHL17, MIR4745, DDIAS, GNAZ, MRPS18B, PCDHAC2, GFPT1, CSF1R, AFTPH, FAM216A, EIF3A, MPI, NGF, AASDHPPT, MAGEA12, EOLA2, CARS1, LINC00242, HDAC7, MIR330, CCNB1, GNAI1, LRBA, MID2,
AGBL2, AAMP, KIF21A, CATSPER2P1, PROK2, PRODH2, BTBD9, PCDHGA6, MAN2B2, GPR63, CHST15, NOC2L, PDE12, ENDOG, COA6, FSD1L, NAE1, INPP5K, PRELID1, PLA2G6, MXD3, ERAP1, LONP2, CALB1, PLSCR2,
MIR1915HG, CLIC1, ASF1B, CD248, LYRM9, NMT1, MPV17L2, AIRIM, PLAG1, MIR152, PPP1R3D, LINC00339, CDK2AP1, BLOC1S1, DIS3L2, DENND4C, ACCS, PAGR1, CCL4, MIR3945, COCH, ECHDC3, MIR4323, ELOVL2, NOP58,
PRND, RUMY2, CUL5, ATG101, CSDC2, FFAR1, CCNK, MOCS1, NIPA1, BOK-AS1, HNRNPUL1, P4HA3, MTCL1, GABRA1, NOP2, CD244, CC2D2B, WASHC5, ART1, EBP, FAM13A, APTX, FANCM, HCG4, FMNL3,
MIR654, CHURC1, MYT1L, ARHGAP33, COPS7B, KLHL14, LINC00102, PISD, HTRA1, IPO13, KRTCAP2, EEF1DP3, IBA57, EIF4EBP1, PCNT, KNTC1, HNRNPF, IFT57, C3AR1, BCL2L14, PNPO, PCIF1, ASPM, PATZ1, MFN2,
GNA11, EVPLL, C5orf22, ADK, NR3C1, IFIT3, COMMD1, CLIP1, DANCR, CCDC59, CARD14, DRD2, LOC100507156, CITED1, GRPR, BLOC1S5-TXNDC5, FAM234A, CEP44, MIR30C2, BCS1L, KCTD11, CST8, ARID3B, CDK5R2, NBR2,
EXOSC5, ISOC2, LOC284798, KLHDC1, PINLYP, MYBPH, MIR376B, IL12RB1, MAFF, LEKR1, C21orf91, EARS2, GDPD5, CASP1, KCNJ11, NSF, CLK2, FLJ22184, PLCD3, FEZ1, NUP88, LRRTM1, LOC256880, BTF3P11, KLHDC8B,
MRPS18C, H2AC16, NAP1L4, ZFTRAF1, STN1, MAP2, MIDN, FGL2, HEPACAM2, NPW, MIR484, KCNH7, NCBP3, GALNT18, HMG20A, PGAP2, MBD6, CCDC25, H4C14, FLVCR2, IQCH, ZNF875, HMGN1, EXOSC7, NCSTN,
DNAH2, GRK4, ELK3, NFS1, FBXO43, AHNAK2, EDEM3, MICU3, ALG6, DPH2, MIR3175, ELMO1, LINC00313, ATP6V0C, GRIA3, AJM1, ATP5MC1, NPFF, SNHG32, HERC1, DCTN2, FAM13C, FAM20A, MED10, ANKRD44,
JMJD6, MIR550B1, RADX, LGR5, CKAP2, PGD, F2RL1, HDAC3, ISYNA1, MUCL1, PNMA8B, EIF4A3, BOD1L1, GADD45B, DNALI1, ARB2A, GUK1, H2BC6, HMCN1, BTN2A1, ADAMTS17, NAP1L5, OMD, GAL3ST1, LNPEP,
FBXW7, GPR39, MYO1C, CD6, KDM3A, LOC728752, CAMLG, OLFML2B, KLF5, AURKB, MCM6, PIGG, NOVA1, IQCC, GSTM4, LINC00336, PHC1, KCTD6, PPP1CC, MEIS2, CFAP45, PDE2A, EIF1AX, MIR143, PM20D1,
DDX20, OLFM3, HEPH, HOXC5, PDGFRB, PHF10, HCN4, HTT-AS, DCPH1, HOXB13, H2BC9, DNAAF11, EID2, NIPAL4, CDKL3, GPR62, ABCD1, MIR3198-2, MSMO1, LCORL, CTNNAL1, FOXC2, ANXA2P2, MGC12916, ENPP2,
H4C5, H2AC15, HSD3B7, LRCH3, FAM171B, OXT, GPR155, GNPTAB, C6orf120, CDCA3, ATP11A, ASB6, CENPT, EIF3C, MTFMT, NMRK1, CD180, MIR4281, ALDH18A1, LINC03040, ESRP1, ARL8A, ANTXR2, NPTX1, NPPA-AS1,
METTL3, OR10G9, BCORL1, MINDY1, NTSR2, FYN, CHCHD10, ATG2A, ARHGAP26, HIF1A, C1orf35, POLM, NR2F2, PRMT1, FLJ33534, MAPRE3, POFUT2, PERM1, HDHD2, CAPN7, PKLR, CNTNAP2, HTR6, FBXO15, NFAT5,
MIR4520-1, NEBL, PHF5A, LYL1, TMEM121B, MIR3198-1, GEMIN6, NFE2, PPP1R3F, LINC01600, GALK1, ARG2, ARL4D, C6orf136, POP5, APOBEC3C, CKAP2L, FICD, GPR37, ANO6, CYB561D2, PKMYT1, POLR1G, ANXA2, ACVRL1,
OSBPL1A, NUP160, GPR65, GPRASP3, CFAP276, ASAP3, EAF1, ADAR, POLE, LOC100130331, HAVCR2, ASH2L, PACS2, NSMAF, IST1, GJA10, MIR3941, CDK5, LHX5, MIR554, MBTPS2, PSME3IP1, F12, MCUB, ORAI2,
ARID4B, ETV6, CISD1, MADD, CORO7, CRYBG1, GOLPH3L, LOC646626, CLIP2, MYRIP, NAA20, PLPP5, CP, OGFOD2, MIR4289, CFAP418, HNRNPM, NTRK3, CLK4, DOCK9, ANGPTL2, MRPL3, IQCE, GPR35, GRIA1,
CASS4, MAP1LC3B2, ACTN4, NT5M, ETFDH, BAIAP3, EPCAM, NUBPL, MIRLET7F1, MCTS2, GAS1, NEURL3, NPHP3, GTSE1, NDUFS7, EXOSC1, ACTR3, DDX11L2, KIAA0232, MRM2, MARCHF2, FBXO36, ARMC9, BORCS6, CHAC2,
MARCHF9, KITLG, PAIP1, MICALL2, HIBADH, ANKRD22, CLEC11A, GNGT2, LMBR1L, GBP1, C4orf33, HIRA, AP2A2, ATAT1, DHCR7, DDO, MRPL48, LTO1, PRIMA1, BATF2, CADPS2, DOCK6, FREM1, CD160, CCNDBP1,
PCSK1N, COPB2, MGC2889, KATNBL1, MIR3153, LINC00574, CD22, CAD, NDUFA6, H4C11, MORC4, LIPG, GEMIN4, MIR4515, LSM11, INTS13, LOC100289561, CIMAP3, GAB2, FH, MIR376A1, MTMR8, GBP5, CLDND2, CA14,
CYP27B1, LAMA5, ETV2, PAWR, PLPPR1, LASP1, B4GALT1, DNAJC2, MIR3610, PDXP, ARF3, F3, ARHGAP18, ARL5A, PLCXD2, LRCOL1, DNAL1, C3, C1orf174, MPP7, ITPRIPL1, CCDC138, C8orf48, HNMT, APLN,
PDLIM1, HARS1, PGP, CYC1, CTHRC1, MIR339, ARHGEF1, ASPNAT, BTBD2, PHETA2, MARCHF10, PPP1R14B, PLEKHO2, COMMD3, HSF1, ATP1B3, ELMOD2, GP1BB, NOL4, CXCR5, RFLNB, FAM86EP, CABCOCO1, OAZ3, PHRF1,
NKX1-2, CA1, PPP1R2C, CDNF, KRAS, KLHDC4, APLP1, CFLAR, MEIOB, NRSN2, MPP3, CAP1, PPIL2, HSPA8, DPY19L2P1, OR52A5, PMS2P2, ABI3, HMX2, IRF8, AZIN1, ENKUR, BCAP29, CUL2, MIR4437,
SACK1B, LOC100131655, MC1R, C5orf34, DEMA1, ELF4, BCL2, ARVCF, FAR1, GRIA2, LOC100288911, OR2A14, CCDC32, DZIP3, C9orf50, APOOL, ISM2, MSL3B, IL20RA, NELL1, POC1B, PRAP1, FGFBP2, NNMT, POMC,
LAMP1, NTHL1, EXO5, FZR1, GNAO1, CCDC162P, MOCS3, GLP1R, IFRD2, AIMP2, POU3F1, LHX3, PLK3, AKAP8L, KLF4, PMEL, CTSL3P, BIN3, PACSIN3, GADL1, BFSP1, FDPS, MIR181A1, IKZF1, C1orf50,
ATP5F1D, LRRC10B, IRF2BPL, HSD17B6, NDC80, POC1A, FCMR, CSRNP3, MYH7, BPNT2, FAM13B, CAPRIN1, SLC33A2, CECR2, PACS1, PRCC, CBX8, A1BG-AS1, DDX17, OR2M5, MSH4, IRGM, AK5, AUP1, AURKAIP1,
DAB2IP, MNT, HGF, ITGA6, DNAJC25-GNG10, HAUS4, ALKBH5, PRKCD, NRADDP, AAA1, GIT1, AKR1B15, HOXC12, CBLC, CFAP52, NOP53, FBXW8, MAK, CPEB4, CTDNEP1, P2RX7, NSMCE4A, KATNIP, CCNA2, EDN1,
LMBRD1, MANBAL, BNIP2, C1R, FADS6, FAM219B, CTSK, LINC01465, ANKRD30BL, PDE4A, PPM1F, ATP6V1A, PDIA3, NUP42, NBEA, BTBD18, DDX5, ARHGEF39, CUL7, MIR27A, GTPBP3, GRAMD2A, MBD3, MIR4659A, NDUFV1,
DNAJC27-AS1, DKC1, GFOD2, MET, DEF6, FARSB, RIPOR1, C19orf73, MAPK15, LOC339807, CBX1, PHF6, ABCG1, CFAP161, PEX3, FOS, FKBPL, AXDND1, G0S2, ACAT2, GNPTG, GPC5, DOCK10, PIM3, CCDC15,
B3GALNT1, ENOX1, TIMCC, C12orf71, KIFC1, FBN2, SLC9A3-OT1, HSP90B1, B3GALT2, BPIFB2, INTS15, HEXB, HDDC2, GARIN1A, CYP46A1, NR2F6, BIRC7, HOXC8, VCF1, DOCK5, ABCF3, GMNN, MN1, ARAP3, CSGALNACT1,
APOBEC4, NCAPD3, LGALS7, CILK1, MIR623, MRPL38, GNG4, ARMC6, MSN, ARMH4, PI4K2A, DEGS1, MIR124-3, KIAA1586, ABCB7, APEH, KIAA0753, OSGIN2, H4C8, PITRM1, GPR75-ASB3, LMF2, INPP5B, PROCR, PRMT3,
PDZK1, MECP2, LOC100289361, CYTH2, MNDA, B4GALNT2, GTF2B, ATAD3A, KCNC3, CFAP206, EXOC6, CSE1L, ADPRM, OR52N2, FAM111B, ETV5, ATM, PRODH, GLYCTK, ANKRD27, GREB1, CFAP20DC, MTERF4, C18orf54, PLEKHN1,
LYPLA1, HSD17B11, B4GALT5, PLS3, PRELID2, MAML1, CREG2, ARMCX5, CCPG1, FAH, MIR1539, LENG1, FAM151B, KYAT3, DYRK1B, PBLD, EMX1, CDHR1, PLEKHG2, EPO, GUSBP5, KLHDC2, LNP1, PNMT, ADCYAP1R1,
RTL8A, MORC2-AS1, CDH6, CRYL1, ELK1, GABARAP, ALG11, C1orf115, AFDN-DT, PLPP1, MORN4, PLEK, NUP85, HNRNPD, CDKN1A, BICDL1, CNNM4, C15orf62, GRM6, ANKRD10, MYO5B, ATL2, FBXO31, NNT, PLEKHH1,
NEFM, CCDC159, CERS5, NCLN, MIR9-3, BPTF, CACNB4, ARL6IP4, CHD8, LRFN2, ALKBH7, ACOD1, MAPK4, DDX43, KCNH3, MCOLN1, GIPC3, COMMD5, GBP3, POLH, HPGDS, GCM2, GDPGP1, LOC644961, CEMIP,
DEXI, FANCI, N4BP3, CX3CL1, GAD2, CEP63, MYSM1, LRRC3C, MAP3K11, ATP5F1E, ACSL4, CBX6, HTR7, ALB, NEK1, CARS2, EPCIP-AS1, ACVR1, EGR3, ARRB1, MIR1277, GON4L, NKX6-1, MIR4469, KCNMB3,
PORCN, PALMD, DEFB1, IGSF8, GALNT6, BEND5, MIER1, CARD9, CD2, ALG1, EML6, CFAP144P1, C4orf46, ESF1, ATP2A1, CIDEC, MED28, DDX1, ICAM5, PLCE1, ACADL, HGS, KDM4C, AVL9, MFSD8,
MAPK13, NUDT16L1, LOC100131347, MIR659, NANOS2, MESD, MIR1257, MOB1B, ATP5F1C, HTR3A, ARIH1, GUSBP11, CTSV, EBNA1BP2, MIR4645, ADIRF, HEATR6, DGLUCY, DLX2, LOC441242, OTX1, ARNT2, MIR1229, C20orf96, KCP,
ALG9, PIERCE1, C12orf43, EPB41L5, BNIP3, FBXL4, FAM185A, COQ9, CWC27, HYKK, PGM2L1, ALKBH8, ARHGAP15, DPP10, PIWIL1, NUCLEOLIN, CTF1, FOXN4, CSTPP1, PRDM8, COL2A1, PRKRIP1, NHS, MRPL45, H3C6,
DDX23, BTG3, CLASP2, PPARGC1A, CPSF3, IL17RB, LRRC41, PAK6, FGL1, BMP2K, ANKRD13D, MTMR7, GPR107, GIMAP5, BRICD5, GK, CBR1, KCNJ5, LHX4, MELTF-AS1, MIR193A, GMPR2, HOXD13, EP400P1, OTUB1,
HOXB2, TNFRSF10A-DT, KPNA4, CEP170, DNMT3B, GFER, POMK, GNG10, MIR1538, ARFGEF2, NKAIN2, MAGEF1, DICER1-AS1, CXorf38, COG8, PRKD1, NT5C2, KRTAP5-10, DUSP3, MIR365A, APEX1, ATRAID, AQP7, HES6, MMAB,
BTAF1, PI4KA, DCTN5, GRAMD1C, PHETA1, MB21D2, APBA3, MIR4257, PIP5K1A, GRIK4, GAREM2, EPHX4, DCAF5, AGT, KIAA0586, POP1, OTUD1, MAGED1, PDCD7, AVPR2, PGPEP1, CACNA1D, KAT14, DDX51, FDXACB1,
ILDR1, PPP2R5B, MICAL3, GGNBP1, MIR4687, ICAM3, ETFA, MIER3, FER1L6-AS1, MYC, BBS7, AMDHD2, AK7, KCNH8, FAAP24, ASGR1, KLHL24, NISCH, AKIRIN2, NFYB, DAD1, PRDM2, MRPL17, LOC100132215, POLR1B,
GAPDH, FAM225A, H2AC8, NINL, LAMP3, DTX2, DOCK8, PMAIP1, DTL, C8orf34, PLXNA1, LNPK, IDNK, CPAP, PRKCH, INHBE, CCDC28A, PRH1-PRR4, LAMTOR3, MIIP, EIF4A2, LENG9, CXCL10, DNPH1, CASC3,
PMF1-BGLAP, GNMT, CUX1, NOP56, LPCAT2, HSPD1, DIABLO, MRPL36, CDON, GLT8D2, FNDC4, NPPC, PPP1R21, GPR135, ADAMTS10, POLR3D, MRPS34, CIMAP1C, LRRIQ3, LEMD2, C8A, ORMDL1, C5orf52, EOMES, FMR1,
FUCA1, DNAJB3P, CYB5B, PGAM5, MYO1B, MEF2B, MYO1E, CCNG2, MIR3666, H1-10-AS1, HSD11B2, CHST9, PDIA6, FOXG1, COL1A2, MGAT5B, CFAP144, FAM204A, MIR3690, DIP2B, LOC646999, KLK8, LINC02693, MINPP1, MASTL,
ARL6IP5, ATP10D, LRRTM2, OST4, ARHGEF3, PPARA, JMJD7, MIR3180-4, ATRX, GDPD1, DCUN1D5, GTPBP2, MRPL19, LARS2, PKP3, CABLES1, ITPKA, CCHCR1, AGPAT2, METTL2A, CLCN7, KCTD17, OCIAD2, MIR589, E2F4,
GYG2P1, CHPT1, MIR4681, GJC1, PMF1, MIAT, MRPL47, C1GALT1, MKNK2, GABPB2, CD63, EEIG2, KCNK15, LOC93622, LMCD1, ADPRHL1, ALDH1A3, CDC42EP3, CGRRF1, COL13A1, ADCY1, CASTOR3P, NUP205, NAXD, GPR149,
GID8, ALS2, PLA2G2C, MYLIP, CCNB1IP1, IGFBPL1, MAP3K9, HAX1, KCNJ12, PRKG1, CFL1, LOC286367, NTAN1, GOLM1, POGK, LSM3, C5orf63, PDIA5, ATP6V0A2, ASTE1, GADD45GIP1, ITGBL1, CLDN15, NLRX1, PRIM1,
C1QTNF1, PIGV, BICD2, INCENP, APOL1, BORA, ENTPD5, C1orf116, LOC100506804, PLD6, FLOT2, PROS1, FGD3, MRPS10, CLPP, MACC1, CSDE1, NSMCE3, MTF1, IBTK, ANKRD11, APOBEC3H, DPPA3, AGO2, LURAP1,
H19, LMNB2, LHFPL6, ARHGAP23, GPR160, ADISSP, NUP50, DNAJC22, DDAH1, FLT3, DRAM1, DPH5, HS2ST1, KBTBD8, CRIP2, NDUFA2, C3orf38, CXCL14, C7orf57, C1orf74, CCDC40, LOC148413, CHGB, CCDC80, DNAJB9,
ATP1B2, KCTD13, FBP2, HMGN5, IFITM1, H3C2, MIR346, CH25H, FGF18, CEBPA, MIR618, MIR92A1, PLA2G4A, INA, NKAIN4, EIF4E2, DNAJC11, CDK18, CHCHD5, EMP2, MIR1250, ASPSCR1, MYO15B, ARHGAP20, C2orf69,
DUS1L, COX7B, FBLIM1, FTH1, EWSAT1, PAPPA, CD58, MAPT, NCOA6, ASAP2, GINS4, IFT22, CCDC34, MIR25, MIR3652, KHDC1, HACD4, KLHDC10, ARMC10, ABCF1, ARF5, DYNLRB1, IGF2BP2, MED14, CFAP36,
C22orf15, PFDN4, GDF1, HPS6, BTF3, MIEF1, H4C3, LINC00467, MRGPRE, LRFN5, PDE10A, LOC100130992, NUP133, CIZ1, CUL9, IFT46, FAM114A2, BHLHE40, EML3, EGFR, PDZD8, AMDHD1, CDC42BPB, CCDC83, LSM5,
EDARADD, PDE6D, ESS2, DNAJC18, C19orf47, OR2T3, CCL20, ITSN2, COX7A2, CARD16, ADD2, PRKAR1A, LRCH2, FBLN2, PDP2, NPM3, MAF, MIR3918, CRACR2B, NHLRC2, IDI1, AARS2, GATM, PREP, OSMR,
MKRN7P, PARP8, ME2, NF1, ANKRD9, OXR1, CHST13, EEF1AKMT3, GPR22, DAGLB, ANKRD29, PPP4R1, L3MBTL4, CACHD1, APOE, CEACAM1, C6orf89, NCAPH2, NSUN7, POLL, CAMSAP2, LIMK2, AMACR, MYEOV, COX6B2,
C1orf53, AOC4P, HSPB1, CSNK1A1, NEIL2, CCL5, LTN1, AK4, HOXA13, AXIN1, DCXR, PIGW, FKBP3, DHX30, MESP1, MUS81, MDFIC, BCAS2, PMFBP1, LRGUK, IL13RA2, AVIL, DCTN1, ATF7, LRRFIP1,
PLD4, MYOZ3, HASPIN, GUSBP4, PPFIBP2, PLAUR, DEPTOR, EMC4, MGAT4A, FLJ13224, COL6A2, COQ2, PDCD10, LDHA, HK2, CCR9, MAB21L1, KRT18, MYO1G, CA4, NXF5, GPC2, C19orf38, MYADM, IMPACT,
P2RY12, AMER3, ELAVL3, ACADS, ETV4, BAGE4, GDNF, CNOT2, FN3K, PMS2P3, AZIN2, FHL3, LAMC1, FBXL2, ECH1, AGBL4, GPR75, NOXRED1, LOC644554, AGA, MIR26A2, NOP14, PLEKHA1, ESCO1, CR1,
NTF3, ARRDC2, CLDN7, GTF2I, NUDT7, HIGD1A, ABCC11, MIR1179, ADM5, ACTL8, GLYATL1, ACSF3, MIR504, BAZ1A, MGST1, PHF20, MECOM, CD69, HCFC1, DVL1, GMPPB, PHOX2A, CACTIN, CAMK2N2, HS3ST3B1,
AAK1, EXOSC8, HSD17B7P2, GPR19, MIR182, APOM, BIRC3, MYH11, DGKZ, NFE2L1, AIF1L, FASTKD5, MIR1204, RTL8B, AMMECR1, LOC113230, LRCH4, CARM1, ADGRG3, DNAJB5, MIR99AHG, CFAP126, ETNK2, IPO4, MALL,
NCOA7, EPG5, CBLN3, GTF3C1, NPTXR, LRRC15, NDUFA1, DCLK3, IDE, POLA1, MIR296, KLHL5, MPPED2, MTOR, NEMF, PPP3R1, HCN3, COL25A1, FAN1, HAUS7, PCDHA8, ITCH, HPGD, CHKA, FYTTD1,
MED4, GRIK1, KCNS3, MIR449C, ENDOU, KMT2B, DNMT1, NXT1, CATSPERG, CCDC117, PPP1R11, CEP295NL, GOLT1A, MIR4757, FFAR4, GABARAPL2, CIDEB, CIAO1, AZGP1, FSTL5, NKAPP1, HACL1, ERCC6, INO80B, MSL3,
GRWD1, BATF3, COL8A2, CKAP4, ADO, CHEK2, HSBP1L1, LMO7, CALCOCO2, FSAF1, CCL15, PLA2G7, ADGB, FBH1, PASD1, MARCHF3, IGSF21, BDH2, EIF2B2, MIOS, ALDH3A2, FEZF2, GSE1, CRYZ, LYPD1,
EPHA4, NPFFR1, IL4I1, GAS2L1, DPH3, PFKM, LIPT2, DUSP12, EIF5A2, LOC284837, HCG11, RESF1, OSGIN1, DNAJC3, DSE, CPA4, MBLAC1, GNAO1-AS1, MIR106B, FAM86B1, ADAM3A, LRRC37A3, EIF5A, MTMR11, MIR19A

Link: http://www.ncbi.nlm.nih.gov/gene/4601
